Human papillomavirus 104 E7 protein (gene: E7)
Homo sapiens, Enrichr library Virus-Host PPI P-HIPSTer 2020

Set type: human proteins that interact, or are predicted to interact, with a virus or viral protein
Resource: http://phipster.org/

Genes (32):
STAT1 ITGA4 RBL1 RB1 STAT3 RBL2 FN1 EGFR SMAD3 UBC ARHGEF4 HNRNPK UBD MSN DPPA5 TARS1 HDLBP SUMO1 SQSTM1 BRCA1 CCNB1 SUMO2 EZR VARS1 IGF2BP1
ELAVL1 PCBP2 ATM RAD23B GRB2 SRC PCBP1
